# maxillary zygomatic process hypoplasia

Organism: Mus musculus
Source: Mouse Genome Informatics, Mammalian Phenotype annotations of single-gene genotypes

decrease in the number of normal cells in normal arrangement in the maxillary zygomatic process, typically resulting in decreased size

Genes whose perturbation gives this phenotype (1):
- Trps1 (transcriptional repressor GATA binding 1): Trps1<tm1.1Shiv>/Trps1<tm1.1Shiv> PMID:31130868

Identifier: MP:0031459
Synonyms: hypoplastic malar process; hypoplastic maxilla zygomatic process; hypoplastic maxillary zygomatic process; hypoplastic zygomatic process of the maxilla; malar process hypoplasia
Parent terms: is a abnormal maxillary zygomatic process morphology
